# mmu-miR-323-3p

Organism: Mus musculus
Source: DIANA-TarBase v9

Targets supported by HITS-CLIP (4):
Cyp26b1 Dnajc10 Reck Zdhhc18
